Ovarian_Wood03_142genes
Homo sapiens, GeneSigDB

SuppTable 4. Genes with Altered mRNA Abundance in PCOS Theca Cells Maintained Under Basal Conditions Genes with altered mRNA abundance on the U133 chips in untreated PCOS compared to untreated normal (NL) theca cells are shown. The PCOS-to-normal ratio (PCOS/NL) and corresponding p-value for each gene on the U133 and U95A chip is indicated.

Tissue: Ovarian
Study organism: Human
Platform: Affymetrix human genome U133 (HG-U133A and HG-133B)
Source paper: PMID 12734205, TableS41

Genes (137):
SAT1, ADORA2B, LMOD1, NUDT3, POLR2D, ANXA3, ALDH3A2, ASNS, GMPR, SERPING1, MDK, RIPOR2, PAM, RFX5, INHBA, APOBEC3G, VCAM1, DPH1, ADGRL2, SCG5, YPEL1, PCGF3, MEST, ANP32A, GREM1,
H2BC12, NEFH, CSRP1, TUSC2, NPM3, JOSD1, MYC, RARRES1, IL1R1, SLC1A5, CTH, MME, MATN2, HIP1, CRCP, ACTN1, FTO, SCD5, AQP3, DSP, NPR3, ERH, SH3BP5, HDAC1, TMEFF1,
LAPTM4B, SECTM1, CKS2, PAICS, PGD, ILF2, CDH13, BAMBI, PMM2, WNT5A, CYB5A, CSTA, CNN1, ACTG2, RAPGEF4, SAMHD1, ACTA2, GSTA4, CCNB1, ABAT, SNRNP35, KB-1995A5.13, EPHX1, CLU, ADAM23,
GPX3, PKD1, DIRAS3, CDH11, GTF2I, ARL6IP1, SORBS3, MYO10, MAEA, PCSK6, SBSPON, TSPAN8, SEC14L1, FLNA, TPM2, TRRAP, RRS1, TM7SF2, AMOT, MRPS21, HSD17B6, SPARCL1, ALDH1B1, SCRG1, RTF1,
CCDC69, SUMO2, ABLIM3, TYMS, AKR1C3, CUX1, HTR2B, COL15A1, DAPK1, TSPAN6, HNRNPC, CNPY2, RPA3, CHERP, RAB5C, PDE6D, TM4SF1, EIF2S3, SAMM50, ID3, NASP, TWIST1, MRPL40, DNAJC7, PLSCR1,
MYO1C, QDPR, COX17, MOAP1, SAP18, UBE2E3, PPP4C, NOVA1, MMD, UBE2S, ALDH1A3, CBR1
